Set: Non-Alcoholic Fatty Liver Disease
Species: Homo sapiens
Database: Harmonizome dataset DisGeNET Gene-Disease Associations
Description: A term referring to fatty replacement of the hepatic parenchyma which is not related to alcohol use. (Experimental Factor Ontology, EFO_0003095)
Link: https://www.disgenet.org/browser/0/1/0/C0400966
Set type: disease
Association: gene-disease associations curated from genetic association studies
Measurement: genetic association by data aggregation from genome-wide association and other genetic association studies

Genes (970):
CXCR6, STC2, GOLGA6A, TRIB1, IFNA1, EGLN1, PKNOX1, C3, ESRRA, GCG, CNR2, MUM1, LCP1, CAT, GPBAR1, MAPK14, GCGR, SORT1, EDA, FGF20, NQO1, NOTCH1, NCOA2, SLC2A1, SRRM2,
ACOX1, TET2, PPARG, VSIG4, AMD1, GPR31, COX8A, IDH2, ADAMTS9, FOSB, FFAR4, CAP1, MLXIP, PRDX4, IL1A, ACTB, EGR1, TFEB, SPARC, APRT, SIRT2, LDLR, STAT5B, APOA2, FASN,
ACACB, FAT1, SMAD7, ALDH1A1, S100A4, PTBP1, MAP3K8, IRGM, CDC42, SERPINE1, UCP2, RCBTB1, VIP, NR5A2, FABP5, CYP1A1, CRP, LYPLAL1, CD68, IRF3, TMEFF2, SRSF3, HOXD13, APOC3, INSR,
CYP19A1, HLA-DRB1, ITGAM, BMAL1, IGF2, KLB, GIP, MAPK1, PTPRC, CCN3, CDK4, MET, AZGP1, HCFC1, MPST, SP1, GRAP2, PRF1, LATS2, IGFALS, CIDEA, CHUK, PTEN, LCN2, MAT1A,
NHS, PLIN5, IGFBP7, PPIF, MFAP1, GLUL, CNR1, TERT, TRPC4AP, SLC6A2, OR10A4, ALDOB, CYP2D7, HCAR2, MLXIPL, SMN1, RIPK1, NR1I3, MBOAT7, INTU, CIDEC, GPI, SAV1, PITX3, MPO,
ZNF300, UGT1A10, IFNA2, TMBIM1, JUND, TREH, APP, SLC3A2, IRS2, SLC52A1, PPARD, MTTP, LIF, HDAC3, BLVRA, PRKACA, AREG, DUSP26, MFN2, LAMA1, PDK4, SESN2, MRC1, A2M, THRSP,
SMN2, UCP1, PRPF31, CTNNB1, MPRIP, STAT3, IGFBP4, SLC38A8, SETMAR, VEGFA, HADH, NAT10, DNAJB9, SLC13A5, NNMT, UGT1A7, CSF2, ADAMTS13, HORMAD2, GNA12, CYP7A1, SLC25A13, MBTPS2, GPS2, SLC26A3,
CTSD, LRRC7, FGFR4, ACSL4, CCL20, ITPR2, ABCG8, LEPR, TSPO, PIK3CA, TLR4, SQSTM1, TNFRSF11B, APOA5, SNAI1, SARM1, CPT1C, PLIN3, PRKCD, CTSB, NR1I2, APOE, EIF2AK4, INSIG2, C1QTNF3,
EHBP1L1, CXCL9, EPHB6, NRF1, POSTN, PTX3, SPINK1, ACAT1, LUM, MTMR11, SELP, PTGFRN, BMP8B, PIK3R3, MEFV, RIPK3, SLC35A2, PLA2G6, SAMM50, SLC2A12, FCGR3A, LTF, LOC102724197, CCL19, GCK,
LIPA, LGALS3BP, MGLL, DUSP12, CYBB, EBP, AGER, FADS2, INS, LNPEP, LPIN1, TMC4, ADIPOQ, CTSS, TMPRSS6, ENPP1, TIMD4, TRIM24, NCAN, CYP27B1, NTS, CCHCR1, PON1, TXNRD3, KRT8,
SERPINB2, HSD11B1, TLR6, ALDH4A1, FGF19, CYP2J2, MYC, FABP1, MYLIP, CTF1, PKM, LRP6, SLC2A8, KLF6, HAMP, PLPPR4, PMCH, TFAM, FGL1, ASRGL1, WWTR1, EGF, ARV1, DDAH1, P4HA1,
IFNA13, HACD1, SERPINB6, HRG, IFNL4, ATF2, IL37, H2AX, CRK, SOD1, CRTC1, SORD, EEF1A1, CSF3, FCGR3B, GNAI3, TLR1, GDNF, MCF2L, PPIG, AHSG, CTNNA1, AVP, ATRNL1, ABCA1,
BCL2A1, GSK3B, MMP13, ADH4, ABCB4, CARD6, XBP1, SOCS1, FOSL1, STAT5A, BAAT, LILRB4, HNRNPM, ENHO, CPEB4, F2RL1, CXCL16, NOX4, BTBD8, ERN1, SLC17A5, CRNKL1, BCO2, ACACA, TWIST2,
ABCC2, BEST1, JAZF1, G6PC1, TIMP3, ZBTB16, CERS2, ST3GAL4, ESR1, ACLY, SFRP5, NFE2L2, TMED2, ATG7, CHDH, TLL1, PTGS1, PAG1, ACE2, MAS1, OSBPL3, ZNF267, PTK2B, LRPPRC, TOR1AIP1,
CISD2, HKDC1, KCTD17, AKT1, CHPT1, ATP5F1B, CWF19L1, RARA, PPP1R3C, ECD, CYP2A6, HPGDS, IL4, STK11, NRG4, ADAM17, SLC7A5, MAT2B, TIMM8A, NR1H4, CCN2, PIK3CD, AOX1, IFTAP, KRT18,
TM6SF2, VEGFC, AHCY, PTPN1, IL1B, MERTK, UGT1A8, REPIN1, CCR2, NAAA, ANGPT2, EHMT1, TGFB1I1, FGR, MYD88, MBTPS1, GORASP1, MTHFR, VDR, CTRL, ADH1B, SOST, ACOT13, SLC2A2, LBP,
PC, AQP7, SCP2, HSPA4, GSTM2, KEAP1, UCP3, ITIH4, IL10, PRKCB, APOB, HSD17B13, HLA-A, MBD2, LUC7L3, ARNT, PDGFRB, VCAM1, UGT2B4, SLPI, FOXO3, PCK1, IL6, NR4A1, ORAI1,
IRS1, PPARGC1A, AKR1D1, DSPP, CYP2D6, STEAP4, LECT2, YY1, PTPN6, CYP3A4, ACSL1, SREBF2, SULT1E1, ERBB4, ELAVL2, CYP51A1, CDKN2A, CD82, MIF, BMS1, C1QL3, USP10, BCHE, SLC5A2, MOK,
IL3, PRKCA, FSTL3, DNM1L, PLK4, BMP4, ERBIN, ENO3, CHCHD6, PARP2, PIK3CB, CCL2, MUC1, PDIK1L, HSP90AA1, CYP1A2, NR0B2, FST, FADS1, SMURF1, BCO1, TNFSF14, PRMT3, CASP1, PDLIM3,
AEBP1, PRTN3, DPP4, HMGB1, ATF3, UNC5B, ABO, SEMA6A, DBP, ZGLP1, C1QTNF1, CD163, HSPA8, ASNS, UROD, GSTP1, NBN, TP53, TNFAIP3, CDK8, DMGDH, IL20, BCL2, UGT1A1, BAX,
SCARB1, LITAF, TRPV1, FOSL2, AATF, SPP1, TRERF1, COASY, MAPK8, TMPRSS11D, DGAT1, HP, NLRC4, MMP9, AHSA1, SPTBN1, GOT2, SLC2A4, DHCR7, CYP2B6, PLIN2, CYP2E1, EZH2, PRKCE, RBP4,
NOX1, SACK1A, RTCA, STAT6, ALDH2, IL18, IFNG, EPAS1, AKT2, GGPS1, LGALS14, GGTLC3, SLC47A1, PNPLA3, NOG, CD24, NAMPT, PIGR, EPO, NLRP3, CILP2, AR, SELPLG, JAG1, FNDC5,
CYP4A11, PTPA, TPO, PLA2G7, STING1, FBXW7, ADIPOR1, DHDDS, FAS, SLC40A1, ITCH, SIRT6, PEMT, CCL27, HSPA1B, RARRES2, CES2, GGT1, CD44, GDF15, SIGLEC1, CREB1, CYP2R1, PDIA3, P2RX5,
AGT, COL1A1, HADHB, MAP3K7, CYP4F2, FGF1, ABCG5, OCLN, HLA-DQA1, CCL5, SIRT1, FOS, DDX60L, SLC10A1, ERLIN1, ARG2, IGF1, CALCA, LEP, SERPINA4, FLII, MAPK3, ABCC3, BCAT1, AKR1A1,
FABP2, CORIN, BRD2, APPL1, PRDX5, SELL, B3GAT1, FOLR2, FBN1, GATAD2A, LOXL2, HTR2A, ELOVL6, ARRDC3, TIPARP, ESRRB, SIRT4, MOGAT3, EIF2AK1, SLC31A1, TREM1, BRD4, DIO3, SHBG, GLB1,
MAP2K7, CXCR2, CP, AFP, UBQLN4, IL17A, CLCN2, UGT1A6, GSTM1, NR1H3, ACTR5, CYP4F3, HLA-DQB1, TLR2, IGFBP1, NMU, TRAPPC9, ABCB11, CHRM3, FGFBP3, DDOST, TAFAZZIN, ATF4, CTNNA3, TNFSF10,
DPYSL3, XPO4, NR3C1, HSPA1A, GC, SLC27A2, JUNB, CROT, STAM, PRRT2, BHLHE23, FAM3B, JAK1, HJV, PARP1, ITGB1, PRMT1, C1QTNF9, MTOR, TRIB3, RPS6KB1, RDX, SELENOP, FGF21, CEL,
MYOM2, FBL, RELA, CPT2, AACS, SIGLEC7, ATN1, ZBTB38, ABCD1, SMUG1, TGFB1, SLC27A5, CAV1, PIK3CG, NUCB2, RUNX2, CES1, DMD, SIK1, PLCG1, S100A8, GLI2, HLA-DQB2, ZFP90, GPT,
WNT3A, ZHX2, UTRN, VLDLR, PNO1, CAMKK2, AIRE, GPX1, GSTA1, APOF, GRN, GSTT1, MYDGF, CPS1, FOXA2, FGF23, SP4, ALOX15, TRAF3, SLC10A2, REN, TNFSF11, DUOX1, CXCL10, NR2E1,
CNBP, COX5A, ADIPOR2, AGTR1, TNFSF13B, CREB5, ADM, TXNIP, RTL1, TEK, EIF2AK3, NR3C2, NLRX1, COL3A1, ISYNA1, UGT1A4, CYP17A1, ARID4B, PARVB, CD14, CCL17, FFAR2, HPSE, TNF, LPL,
DENR, F2, MT1B, STK25, MPI, CXCL8, MLYCD, YME1L1, NPC1L1, JUN, AIMP2, CSF3R, ALOX12, STAT1, HNF4A, PLG, ELOVL2, SLC13A1, SIRT3, IL2, MMP2, YAP1, OSBPL5, CEACAM1, S1PR1,
MMP1, GGTLC1, GRK2, PPARA, CEBPA, ELANE, DNLZ, CASP3, GSDMD, TP53BP1, ANGPT1, TIMP1, SMPD1, PRL, SFRP4, GALR1, INSIG1, TRPV4, ADH1A, IKBKG, SELENBP1, PIWIL2, CETP, SOD2, DKK1,
POLDIP2, GH1, ALLC, CXCL5, EGFR, OPN1LW, DUOX2, SCD, GLP2R, DUSP9, WNK1, TNFRSF1A, ROCK1, FETUB, MST1, TIMP2, AKR1B1, PCBP4, MC4R, COL13A1, JAK2, IL17RA, GNAO1, ACE, TM7SF2,
CYP8B1, LGALS3, NLRP2, IKBKB, ANGPTL8, ANPEP, ALB, GPC3, PNPLA2, CCRL2, APOO, PLPP7, GABPA, CHIT1, ANGPTL2, PRKAA2, ADRB2, PHLPP2, GLRX, CPT1A, IL25, AQP9, XPR1, MAK16, RLN2,
NOS2, CD36, TP63, PRLR, EPHB2, PLTP, GCLC, APPL2, FAM3A, PRKDC, PRKAA1, SETD2, IFNL3, SQLE, ANGPTL6, HSPA5, CASP8, PTPRD, DGAT2, MARCHF8, ALOX5, NUDT11, ARRB1, BGLAP, CCNC,
LCAT, CMKLR1, GDE1, DHRS11, HMOX1, GLP1R, FCGR2B, NCF1, KLK3, MMD, APLN, DLAT, RBMS3, NADK2, DLK1, PPARGC1B, ALDH1B1, DECR1, CRACR2A, AHR, HLA-C, CTSG, CDH1, CD5L, MT-ND6,
TNC, SMOC2, TFF3, SERPINA1, ALPP, FDFT1, NSD1, XIAP, PPP1R3B, CBR1, MLKL, TBK1, CCN4, CPOX, HFE, SORBS1, GPR119, NEU1, RAG2, RETN, HSPG2, SYT1, CYBA, PGRMC1, IL22,
INPP5D, TNFRSF1B, CRMP1, FTO, MAP3K5, CREBBP, MKRN1, PGAP6, PCSK9, FABP4, GPC4, CALCR, ABCG1, PAPPA, ATG5, GCKR, NOS3, IRF2BP2, ABHD5, STAR, HIF1A, RNF19A, DAPK2, CLOCK, EIF4E,
SREBF1, TG, FOXO1, IGFBP2, SOCS3, HSD17B7, GNMT, FOXA1, APOA1, TCF7L2, TBL1Y, TMPO, BNIP3, LIPE, CPN1, ZNF512, SPX, PRKAB1, USP4, SPRR2A
